Vesicle-mediated transport
Rattus norvegicus, Reactome, Enrichment Map gene sets

Identifier: R-RNO-5653656.1
Note: members projected from human orthologs

Genes (660):
AABR07034730.2, AABR07058479.1, AABR07060971.1, AABR07061001.1, AABR07065782.1, AABR07065808.1, AABR07065812.2, AABR07065813.1, Aak1, Acbd3, Actr10, Actr1a, Actr2, Actr3, Adrb2, Agfg1, Agpat3, Agtr1, Akp3, Akt1, Akt2, Akt3, Alb, Alpi, Alpp,
Als2, Als2cl, Ambp, Amph, Ank1, Ankrd27, Ankrd28, Ap1b1, Ap1g1, Ap1g2, Ap1m1, Ap1m2, Ap1s1, Ap1s2, Ap1s3, Ap2a1, Ap2a2, Ap2b1, Ap2m1, Ap2s1, Ap3b1, Ap3s1, Ap4b1, Ap4e1, Ap4m1,
Ap4s1, Apoa1, Apob, Apoe, Apol11a, Apol2, Apol7al1, Apol7bl1, Apol9a, App, Arcn1, Areg, Arf1, Arf3, Arf4, Arf5, Arf6, Arfgap1, Arfgap2, Arfgap3, Arfip2, Arfrp1, Arl1, Arpc1a, Arpc2,
Arpc3, Arpc4, Arpc5, Arrb1, Arrb2, Avp, Avpr2, Bet1, Bet1l, Bicd1, Bicd2, Bin1, Bloc1s1, Bloc1s3, Bloc1s4, Bloc1s6, Bnip1, Btc, Calr, Capza1, Capza2, Capza3, Capzb, Cbl, Ccz1,
Cd163, Cd36, Cd3d, Cd3g, Cd4, Cd55, Cd59b, Cenpe, Cftr, Chm, Chml, Chmp2a, Chmp2b, Chmp3, Chmp4b, Chmp4c, Chmp5, Chmp6, Chmp7, Chrm2, Clint1, Clta, Cltb, Cltc, Clvs1,
Clvs2, Cnih1, Cnih2, Cnih3, Cog1, Cog2, Cog3, Cog4, Cog5, Cog6, Cog7, Cog8, Col7a1, Copa, Copb1, Copb2, Cope, Copg1, Copg2, Cops2, Cops3, Cops4, Cops5, Cops6, Cops7a,
Cops7b, Cops8, Copz1, Copz2, Cpd, Csnk1d, Ctsc, Ctsz, Cyth1, Cyth2, Cyth3, Cyth4, Dab2, Dbndd2, Dctn1, Dctn2, Dctn3l1, Dctn4, Dctn5, Dctn6, Dennd1a, Dennd1b, Dennd1c, Dennd2a, Dennd2b,
Dennd2c, Dennd2d, Dennd3, Dennd4a, Dennd4b, Dennd4c, Dennd5a, Dennd5b, Dennd6a, Dennd6b, Dnajc6, Dnase2, Dnm1, Dnm2, Dnm3, Dtnbp1, Dvl2, Dync1h1, Dync1i1, Dync1i2, Dync1li1, Dync1li2, Dynll1, Dynll2, Egf,
Egfr, ENSRNOG00000062324, ENSRNOG00000062682, ENSRNOG00000062762, ENSRNOG00000062853, ENSRNOG00000062915, ENSRNOG00000062976, ENSRNOG00000063148, ENSRNOG00000063329, ENSRNOG00000063340, ENSRNOG00000063341, ENSRNOG00000063422, ENSRNOG00000063550, ENSRNOG00000063572, ENSRNOG00000063707, ENSRNOG00000063791, ENSRNOG00000064041, ENSRNOG00000064061, ENSRNOG00000064085, ENSRNOG00000064245, ENSRNOG00000064481, ENSRNOG00000064582, ENSRNOG00000065160, ENSRNOG00000065181, ENSRNOG00000065237,
ENSRNOG00000065406, ENSRNOG00000065564, ENSRNOG00000065629, ENSRNOG00000065670, ENSRNOG00000065675, ENSRNOG00000065690, ENSRNOG00000065855, ENSRNOG00000066010, ENSRNOG00000066072, ENSRNOG00000066203, ENSRNOG00000066380, ENSRNOG00000066406, ENSRNOG00000066431, ENSRNOG00000066785, ENSRNOG00000066812, ENSRNOG00000066814, ENSRNOG00000066904, ENSRNOG00000066922, ENSRNOG00000066926, ENSRNOG00000066971, ENSRNOG00000067010, ENSRNOG00000067025, ENSRNOG00000067233, ENSRNOG00000067273, ENSRNOG00000067516,
ENSRNOG00000067603, ENSRNOG00000067643, ENSRNOG00000067679, ENSRNOG00000067883, ENSRNOG00000068055, ENSRNOG00000068059, ENSRNOG00000068381, ENSRNOG00000068499, ENSRNOG00000068847, ENSRNOG00000069193, ENSRNOG00000069427, ENSRNOG00000069491, ENSRNOG00000069766, ENSRNOG00000069828, ENSRNOG00000069901, ENSRNOG00000069940, ENSRNOG00000070091, ENSRNOG00000070192, ENSRNOG00000070244, ENSRNOG00000070247, ENSRNOG00000070810, ENSRNOG00000070812, ENSRNOG00000070816, ENSRNOG00000070832, ENSRNOG00000070933,
ENSRNOG00000071049, ENSRNOG00000071091, Epn1, Epn2, Eps15, Eps15l1, Ereg, F8, Fcho1, Fcho2, Fnbp1, Fnbp1l, Folr1, Fth1, Fth1-ps5, Ftl1, Ftl1l2, Fzd4, Gabarap, Gabarapl2, Gak, Galnt1, Galnt2, Gapvd1, Gbf1,
Gcc1, Gcc2, Gdi1, Gdi2, Gja1, Gja10, Gja3, Gja4, Gja5, Gja8, Gjb1, Gjb2, Gjb3, Gjb4, Gjb5, Gjb6, Gjc1, Gjc2, Gjd2, Gjd3, Gjd4, Gns, Golga1, Golga2, Golga4,
Golgb1, Gorasp1, Gosr1, Gosr2, Gps1, Grb2, Gria1, Grk2, Grk3, Hba1, Hbb-b1, Hbegf, Hgs, Hip1, Hip1r, Hp, Hps1, Hps4, Hpx, Hsp90b1, Hspa8, Igf2r, Ighl4, Igkv2-112l1, Igkv8-30l1,
Igkvl-ps6, Igkvl10, Igkvl12, Igkvl13, Iglc1, Igll1, Il7r, Ins1, Itsn1, Itsn2, Jchain, Kdelr1, Kdelr2, Kdelr3, Kif11, Kif12, Kif13b, Kif15, Kif16b, Kif18a, Kif18b, Kif19, Kif1a, Kif1b, Kif1c,
Kif20a, Kif20b, Kif21a, Kif21b, Kif22, Kif23, Kif26a, Kif26b, Kif27, Kif28, Kif2a, Kif2b, Kif2c, Kif3a, Kif3b, Kif3c, Kif4a, Kif4b, Kif5a, Kif5b, Kif6, Kif9, Kifap3, Kifc1, Kifc2,
Klc1, Klc2, Klc3, Klc4, Ldlr, Ldlrap1, Lman1, Lman1l, Lman2, LOC100909916, LOC120093819, Lrp1, Lrp2, M6pr, Madd, Map1lc3b, Marco, Mcfd2, Mia2, Mia3, Mon1a, Mon1b, Msr1, Mvb12a, Mvb12b,
Myo6, Napa, Napb, Napg, Nbas, Necap1, Necap2, Nedd8, Nsf, Ocrl, Optn, Pacsin1, Pacsin2, Pacsin3, Pafah1b1, Pafah1b2, Pafah1b3, Picalm, Pik3c2a, Pip5k1c, Pla2g4a, Pla2g6, Ppp6c, Ppp6r3, Preb,
Pum1, Rab10, Rab11a, Rab11b, Rab12, Rab13, Rab14, Rab18, Rab1a, Rab1b, Rab21, Rab27a, Rab27b, Rab30, Rab31, Rab33a, Rab33b, Rab35, Rab36, Rab38, Rab39a, Rab3a, Rab3gap1, Rab3gap2, Rab3il1,
Rab3ip, Rab43, Rab4a, Rab5a, Rab5b, Rab5c, Rab6a, Rab6b, Rab7a, Rab7b, Rab8a, Rab8b, Rab9a, Rab9b, Rabepk, Rabgap1, Rabgef1, Racgap1, Reps1, Reps2, Rgp1, Rhobtb3, Ric1, Rin1, Rin2,
Rin3, Rinl, Rint1, Rps27a, Sar1b, Sbf1, Sbf2, Scarb1, Scarb2, Scfd1, Scgb3a2, Scoc, Sec13, Sec16a, Sec16b, Sec22a, Sec22b, Sec22c, Sec23a, Sec23ip, Sec24a, Sec24b, Sec24c, Sec24d, Sec31a,
Sec31b, Serpina1, Sh3d19, Sh3gl1, Sh3gl2, Sh3gl3, Sh3kbp1, Slc18a3, Slc2a8, Snap23, Snap29, Snap91, Snapin, Snf8, Snx18, Snx2, Snx5, Snx9, Sort1, Sparc, Spta1, Sptan1, Sptb, Sptbn1, Sptbn2,
Sptbn4, Sptbn5, Src, Stab1, Stam, Stam2, Ston1, Ston2, Stx16, Stx17, Stx18, Stx4, Stx5, Stx6, Synj1, Synj2, Syt1, Syt11, Syt2, Syt8, Syt9, Sytl1, Tacr1, Tbc1d10a, Tbc1d10b,
Tbc1d10c, Tbc1d13, Tbc1d14, Tbc1d15, Tbc1d16, Tbc1d17, Tbc1d2, Tbc1d20, Tbc1d24, Tbc1d25, Tbc1d7, Tbc1d8b, Tf, Tfg, Tfrc, Tgfa, Tgoln2, Tjp1, Tmed10, Tmed2, Tmed3, Tmed7, Tmed9, Tmem115, Tmf1,
Tor1a, Tor1b, Tpd52, Tpd52l1, Trappc1, Trappc10, Trappc11, Trappc12, Trappc13, Trappc2, Trappc2l, Trappc3, Trappc4, Trappc5, Trappc6a, Trappc6b, Trappc8, Trappc9, Trip10, Trip11, Tsc1, Tsc2, Tsg101, Txndc5, Ubap1,
Ubb, Ubbl1, Ubc, Ubqln1, Ubqln2, Ulk1, Use1, Uso1, Usp6nl, Vamp2, Vamp3, Vamp4, Vamp7, Vamp8, Vps25, Vps28, Vps36, Vps37a, Vps37b, Vps37c, Vps37d, Vps45, Vps4a, Vps4b, Vps51,
Vps52, Vps53, Vps54, Vta1, Vti1a, Wnt5a, Yipf6, Ykt6, Ywhae, Zw10
